Organism: Danio rerio
Source: FishEnrichr library GO Biological Process 2018
Set type: genes annotated to a Gene Ontology biological process

Genes (24):
cmn, col2a1a, evx1, gdf6a, hdac1, hoxa2b, hoxa3a, hoxa4a, hoxb3a, hoxb4a, hoxc3a, hoxc4a, hoxd3a, hoxd4a, irx5a, irx7, itpr3, kat6a, myhz2, nansa, nsd2, pax1b, ucmab, wnt16

Gene set: embryonic skeletal system development (GO:0048706)
